Set: MP0000358 abnormal cell content/
Species: Mus musculus
Database: Enrichr library MGI Mammalian Phenotype Level 3
Set type: genes associated with a phenotype

Genes (275):
Aatf, Abcg1, Acp2, Adipor1, Aga, Ahi1, Aifm1, Ap3b1, Apc, Apoa1, Apoa4, Apoc3, Apoe, Arhgap1, Arpc3, Arsb, Atg5, Atg7, Atm, Atp2c1, Atp7a, Rad54l, Aurka, Bax, Bcar1,
Bcl2l2, Birc5, Brca1, Brca2, Brk1, Btrc, Bub1, Bub3, Cav1, Cav3, Cavin1, Cbl, Ccl2, Ccne1, Cdc20, Cdc25a, Cdc42, Cdca8, Cdk5rap2, Cdkn1a, Cdkn2a, Cdx2, Cenpa, Cenpc1, Cert1,
Chaf1a, Chdh, Chek1, Chek2, Chmp5, Cimap3, Cisd2, Clcn5, Clcn7, Clip2, Cln3, Coil, Col10a1, Coq7, Cst6, Ctnnd1, Ctsa, Cttn, Cxadr, Cyp11a1, Dapk1, Daxx, Dclre1a, Ddit4, Ddx11,
Dkc1, Dap3, Dmd, Dnah5, Dnaja3, Dnm1l, Dot1l, Dym, Dync2h1, E2f1, Ehd1, Ehhadh, Emg1, En1, Epb41l5, Ercc1, Ercc4, Espl1, Ewsr1, Fanca, Fmr1, Fntb, Fus, Fuz, Fxn,
Fzr1, Gaa, Gabpa, Gadd45a, Gan, Gata1, Gfra1, Gla, Glrx, Gmcl1, Gmnn, Gnptab, Gpx1, Grid2, Gusb, Hdac3, Hells, Htra2, Htt, Hus1, Idua, Ift172, Ikbkg, Inpp5e, Insr,
Intu, Itgb1, Itsn1, Kat6a, Kat8, Kif22, Kif5b, Kras, Lamp1, Lats2, Lbr, Ldlr, Lemd3, Lgmn, Lmna, Lmnb1, Lyst, Mad1l1, Mad2l1, Man2b1, Mapkapk2, Mbd1, Mcm2, Mcm4, Mcph1,
Mecp2, Mfn1, Mfn2, Mks1, Mpp4, Mpv17, Mrtfa, Mterf2, Mtor, Myh9, Naglu, Nckipsd, Ndufa13, Ndufs4, Neu1, Nfatc3, Nrf1, Nit1, Npc2, nr, Nr1h2, Opa1, P4ha1, Parp1, Pdss2,
Pelo, Pex11a, Pex11b, Pex13, Pex5, Pggt1b, Phb2, Pif1, Piga, Pink1, Pisd, Pla2g15, Plec, Plk1, Plod3, Pms2, Polr1b, Pot1a, Ppargc1b, Ppp4c, Ppt2, Prkar1a, Prkci, Prkdc, Prkn,
Ptcd2, Ptk2, Ptpn11, Ptprv, Pvalb, Rab8a, Rad52, Rae1, Ranbp2, Rb1cc1, Rbm19, Recql, Rhoc, Rnaseh1, Rps6, scb, Setdb1, Sgsh, Shc1, Sirt1, SKC37, SKC38, Slc17a5, Slc3a2, Slc4a1,
Slc8a1, Smad1, Smad2, Smpd1, Snph, Sod2, Sort1, Spi1, Stat3, Stk11, Suds3, Sumo1, Supv3l1, Syne2, Tbx6, Tdrd6, Terc, Terf1, Terf2, Terf2ip, Tert, Tfam, Tgfbi, Tjp2, Tlq1,
Tmed10, Top3b, Tor1a, Tor1aip1, Tpp1, Trim24, Trip11, Trp53, Trp53bp1, Trp63, Trp73, Ttyh1, Tymp, Tyr, Ugcg, Ulk1, Use1, Vac14, Vdac3, Vim, Blm, Vps54, Ybx1, Zmpste24, Zyx
